Organism: Homo sapiens
Source: PTMsigDB
Category: kinase substrate sites curated by PhosphoSitePlus

Substrates and sites (149):
- ADD1 (adducin 1): S726
- ADD2 (adducin 2): S713
- ADD3 (adducin 3): S693
- ANKRD12 (ankyrin repeat domain 12): S76
- ARHGEF2 (Rho/Rac guanine nucleotide exchange factor 2): S172
- ASF1A (anti-silencing function 1A histone chaperone): S166
- AURKB (aurora kinase B): S331
- BAZ1A (bromodomain adjacent to zinc finger domain 1A): S1320
- BLM (BLM RecQ like helicase): S539; T182; S646; S502
- BUD13 (BUD13 spliceosome associated protein): S18
- CAAP1 (caspase activity and apoptosis inhibitor 1): S203
- CAMSAP2 (calmodulin regulated spectrin associated protein family member 2): S464
- CCDC6 (coiled-coil domain containing 6): S244; S240
- CDC25A (cell division cycle 25A): S76; S124; S178; T507; S279; S293
- CDC25B (cell division cycle 25B): S563; S230
- CDC25C (cell division cycle 25C): S216
- CDK1 (cyclin dependent kinase 1): S208
- CDK13 (cyclin dependent kinase 13): S437
- CEP170B (centrosomal protein 170B): S655
- CHD7 (chromodomain helicase DNA binding protein 7): T1227
- CHEK1 (checkpoint kinase 1): S296; T382; T378; S316; S291
- CHTOP (chromatin target of PRMT1): T212
- CLK3 (CDC like kinase 3): S157
- CLSPN (claspin): T916
- CSNK2B (casein kinase 2 beta): T213
- CTR9 (CTR9 component of Paf1/RNA polymerase II complex): S1081
- CTTN (cortactin): S298
- CWC25 (CWC25 spliceosome associated protein): S337
- DDX19A (DEAD-box helicase 19A): S92
- DDX19B (DEAD-box helicase 19B): S93
- DDX24 (DEAD-box helicase 24): S82
- DRG2 (developmentally regulated GTP binding protein 2): S72
- E2F3 (E2F transcription factor 3): S124
- E2F6 (E2F transcription factor 6): S52; S12
- EBNA1BP2 (EBNA1 binding protein 2): T182
- EML3 (EMAP like 3): S176
- EPRS1 (glutamyl-prolyl-tRNA synthetase 1): S910
- ERRFI1 (ERBB receptor feedback inhibitor 1): S302; S251
- EXO1 (exonuclease 1): S746
- FANCD2 (FA complementation group D2): S331
- FANCE (FA complementation group E): T346; S374
- FEN1 (flap structure-specific endonuclease 1): T195
- FYTTD1 (forty-two-three domain containing 1): T205
- GOLGA4 (golgin A4): S71
- GTF3C1 (general transcription factor IIIC subunit 1): S667
- HCK (HCK proto-oncogene, Src family tyrosine kinase): Y411
- HDLBP (high density lipoprotein binding protein): T8
- HIVEP1 (HIVEP zinc finger 1): S1749
- HNRNPA2B1 (heterogeneous nuclear ribonucleoprotein A2/B1): T159
- HNRNPM (heterogeneous nuclear ribonucleoprotein M): S432
- IDI1 (isopentenyl-diphosphate delta isomerase 1): S55
- INF2 (inverted formin 2): S574
- ING1 (inhibitor of growth family member 1): S126
- KIFC1 (kinesin family member C1): S26
- KPNA1 (karyopherin subunit alpha 1): S18
- KPNA2 (karyopherin subunit alpha 2): S54
- LAMC1 (laminin subunit gamma 1): T258
- LATS2 (large tumor suppressor kinase 2): S835; S408
- LIG1 (DNA ligase 1): S76
- LMNA (lamin A/C): S307
- LMO7 (LIM domain 7): S1510
- MAD2L1 (mitotic arrest deficient 2 like 1): S185; T187
- MAP2K1 (mitogen-activated protein kinase kinase 1): T55
- MAP2K2 (mitogen-activated protein kinase kinase 2): T59
- MAP4 (microtubule associated protein 4): T925
- MAPT (microtubule associated protein tau): S262
- MATR3 (matrin 3): S195; T150; S4
- MCM3 (minichromosome maintenance complex component 3): S160
- MCM5 (minichromosome maintenance complex component 5): T633
- MDC1 (mediator of DNA damage checkpoint 1): T523
- MDM4 (MDM4 regulator of p53): S342; S367
- MED1 (mediator complex subunit 1): T704
- MINK1 (misshapen like kinase 1): T280
- MKI67 (marker of proliferation Ki-67): T1764
- MYBBP1A (MYB binding protein 1a): S1310
- MYCBP2 (MYC binding protein 2): S3478
- NCBP3 (nuclear cap binding subunit 3): S100
- NEK11 (NIMA related kinase 11): S273
- NFKB1 (nuclear factor kappa B subunit 1): S328
- NHS (NHS actin remodeling regulator): T401
- NUP153 (nucleoporin 153): S297; S330
- OGT (O-linked N-acetylglucosamine (GlcNAc) transferase): S20
- OSBPL11 (oxysterol binding protein like 11): S189
- P68431: T11
- P84243: S31
- PABIR1 (PP2A Aalpha (PPP2R1A) and B55A (PPP2R2A) interacting phosphatase regulator 1): S37
- PHF2 (PHD finger protein 2): S929
- PHF8 (PHD finger protein 8): S904
- PLK1 (polo like kinase 1): T210; S137
- PLRG1 (pleiotropic regulator 1): S119
- POLDIP3 (DNA polymerase delta interacting protein 3): S63
- POP4 (POP4 ribonuclease P/MRP subunit): S10
- PPME1 (protein phosphatase methylesterase 1): S15
- PPP2R5D (protein phosphatase 2 regulatory subunit B'delta): S60
- PROSER2 (proline and serine rich 2): S43
- PRPF3 (pre-mRNA processing factor 3): S161
- PRR5 (proline rich 5): S240
- PRRC2B (proline rich coiled-coil 2B): S166
- PRRC2C (proline rich coiled-coil 2C): S661
- RACGAP1 (Rac GTPase activating protein 1): S203
- RAD51 (RAD51 recombinase): T309
- RALY (RALY heterogeneous nuclear ribonucleoprotein): T160
- RANBP2 (RAN binding protein 2): T1098
- RASSF1 (Ras association domain family member 1): T38; T43; S184
- RAVER1 (ribonucleoprotein, PTB binding 1): S700
- RB1 (RB transcriptional corepressor 1): S612
- RBM14 (RNA binding motif protein 14): S627; S618; T629
- RBM26 (RNA binding motif protein 26): T839
- RBM28 (RNA binding motif protein 28): S122
- RBM42 (RNA binding motif protein 42): S406
- RELA (RELA proto-oncogene, NF-kB subunit): T505
- RIF1 (replication timing regulatory factor 1): S2205
- RPL13 (ribosomal protein L13): T170
- RPL19 (ribosomal protein L19): T56; S12
- RRP12 (ribosomal RNA processing 12 homolog): S1049
- SCAF11 (SR-related CTD associated factor 11): S1127
- SENP2 (SUMO specific peptidase 2): S344
- SEPTIN7 (septin 7): T228
- SETMAR (SET and mariner transposase domain methyltransferase): S508
- SIN3A (SIN3 transcription regulator family member A): T434
- SLTM (SAFB like transcription modulator): S748; S815
- SNCB (synuclein beta): Y127
- SPEN (spen family transcriptional repressor): T1059
- SRC (SRC proto-oncogene, non-receptor tyrosine kinase): S51; Y530; Y419
- SRRM2 (serine/arginine repetitive matrix 2): S2280; T2252; S1499; S2388; S1497
- SSBP1 (single stranded DNA binding protein 1): S67
- STK4 (serine/threonine kinase 4): T340
- SYK (spleen associated tyrosine kinase): S295
- TBC1D4 (TBC1 domain family member 4): S588; S485
- TFDP1 (transcription factor Dp-1): S23
- TICRR (TOPBP1 interacting checkpoint and replication regulator): T1898; S1045; S865; S1894
- TLK1 (tousled like kinase 1): S743; S679
- TLK2 (tousled like kinase 2): S686
- TNK1 (tyrosine kinase non receptor 1): S502
- TP53 (tumor protein p53): S37; T387; T18; S20; S378; S15
- TP53BP1 (tumor protein p53 binding protein 1): S1678
- TP73 (tumor protein p73): S47
- TRIM28 (tripartite motif containing 28): S473
- TRIP12 (thyroid hormone receptor interactor 12): S1078
- UIMC1 (ubiquitin interaction motif containing 1): S627
- WIZ (WIZ zinc finger): S1129
- XRCC6 (X-ray repair cross complementing 6): S477
- YBX1 (Y-box binding protein 1): T80
- YBX2 (Y-box binding protein 2): T115
- YBX3 (Y-box binding protein 3): T112
- ZBTB11 (zinc finger and BTB domain containing 11): S537; S511
- ZC3HC1 (zinc finger C3HC-type containing 1): T84
- ZNF395 (zinc finger protein 395): S447
- ZNF638 (zinc finger protein 638): S375

Kinase: Chk1/CHEK1
